Organism: Homo sapiens
Source: Enrichr library ARCHS4 TFs Coexp
Set type: genes whose expression correlates most with the named gene across public RNA-seq samples
Resource: http://amp.pharm.mssm.edu/archs4

Genes (299):
TRIR ZMYND19 TACR1 MAZ OSR1 KHSRP HOXA10 HOXC4 RP11-546B8.6 FZD1 CACNA1H POLE DGCR5 SPATA6 MYPOP TBX1 AMH HOXC10 ANKRD52 HOXD8 NR2F1 PKDCC SIX1 HNRNPUL1 MTA1
ATN1 SELENON RP11-208P4.1 UMOD KMT2B TSPAN9 FAM81A POU4F1 FBXL22 COL14A1 VEGFC HOXD11 VPS9D1 RTL9 CTDNEP1 HOXC12 HOXC9 RPL21P24 HOXB6 STRN4 IRF2BP1 TRPC7 MNX1 NPFF RP6-24A23.6
TBX2 SRCAP CLEC18B KCTD15 HOXB7 ERF CCDC106 POU4F2 CFAP99 ADCYAP1 PIK3R2 HOXC8 MAPK12 RPSAP11 TMTC2 HOXB3 EPHB3 ZNF711 TMEM233 ADCK2 CHST8 TMEM132E ZNF703 ALX4 AMOTL1
RPS4X TSHZ1 CCDC146 OXLD1 KRT17P2 ALG1 HOXD4 AQP2 EEF1DP7 RP5-877J2.1 CLCNKB SLC12A1 RARG CCDC14 ADRA1D ENPP6 UNC5B NR2F2 DMPK PCGF2 KLHL17 GPR157 MARVELD1 C22orf23 TMLHE
PRMT7 RPL23AP59 GLT8D2 AP004290.1 MZT2B NPHS2 FBXO17 SLC22A14 COL5A2 HOXC6 CHCHD2 ZEB1 HOXB9 SINHCAFP2 TTC6 SF3A2 TNFRSF11B EPHA5 HOXD1 CDK16 DPY19L4 SPMAP2 ADPRS HOXA7 DRC4
TGFB2 KANK4 SCN4B VPS37D HOXA5 LAMB1 PKN3 RP11-241J12.3 EMILIN3 APBA2 RNF187 UBE2S GOSR1 RPL31P41 AC009336.19 TIMM9P2 MAP2K4P1 SLC13A4 C9orf40 NCOA6 MYBBP1A MXRA7 VDAC1P4 BTBD2 AC010980.2
NFATC4 TLX1 BCAR1 PCDHB10 FKBP10 CDC50B FOXC1 TMEM72 AL590235.1 SLC22A12 CAPN15 GOLT1A HOXA4 INO80E NKX2-4 PIP5K1A SERPINH1P1 UNCX HOXC13 ADGRA2 U2AF2 JAM3 RP4-559A3.7 MAB21L2 NID1
CTC-543D15.1 CDT1 RP11-142L4.2 MEOX2 SCARF2 EDNRA HNRNPA1P45 HSPE1P4 NAP1L6P WIZ ANKRD26P1 HOXC11 COL16A1 SENP3 GOLGA1 SLC26A1 ZNF578 NF1P8 AC005086.1 ZBTB46 CCHCR1 ENDOG RP11-161H23.8 KIRREL1 PNMA5
HSPA12A RAC3 SLC25A10 NSUN2 HRCT1 XRCC3 SAMD11 ECEL1 UCK1 SASH1 AL589743.1 PA2G4P3 DZIP1 CYS1 HOXA11 ZNF503 HOXA9 RP11-566K11.2 SLC25A3P1 TCAF1 SLC25A24P2 EEF2 CDH16 ANXA1 HOXB8
SLC4A9 SYDE1 RPL30P11 AGTR1 HOXB5 DDR2 FUBP3 ZC3H7B SKOR1 EFNA2 PPFIBP1 NPHS1 LRP3 DKK2 UBE2M IRS4 UBA1 HDAC7 SLC34A1 HOXD13 ZEB2P1 ZNF641 ITGA1 ADAMTSL1 IQGAP3
SLC41A3 VSTM2B RNF40 MAGEA4 KRT18P23 LAMB2 PFN1P10 RPL36AP55 PRR22 PAX2 HOXD3 GSK3A CEBPE PRPF19 SPRED2 VPS4A CDKN2A PTMS RP11-144C15.1 ZNF768 FBRSL1 DHRS4 C5orf58 MEOX1 CTAG2
CSNK1E MRPL40 LTBP4 ZNF786 POLRMT SETD1A HMX1 SOSTDC1 WIF1 USP35 MEGF8 TNPO2 TRIP6 NCLN FEM1A ISL2 KDM5C ZNF598 CRTAP A1BG RPL12P4 OR6K1P MBD3 PRRC2B

Gene set: HOXD9 human tf ARCHS4 coexpression
